cell death (GO:0008219)
Mus musculus, miEAA, GO Annotations indirect mature

microRNAs (65):
- mmu-miR-23a-3p
- mmu-miR-301b-3p
- mmu-miR-3064-5p
- mmu-miR-141-3p
- mmu-miR-146a-5p
- mmu-miR-207
- mmu-miR-31-5p
- mmu-miR-3085-3p
- mmu-miR-1192
- mmu-miR-1892
- mmu-miR-425-5p
- mmu-miR-804
- mmu-miR-466d-5p
- mmu-miR-1195
- mmu-miR-124-3p
- mmu-miR-222-3p
- mmu-miR-142a-3p
- mmu-miR-181a-5p
- mmu-miR-466f-3p
- mmu-miR-758-3p
- mmu-miR-503-5p
- mmu-miR-324-3p
- mmu-miR-1903
- mmu-miR-466o-3p
- mmu-miR-466m-3p
- mmu-miR-129-2-3p
- mmu-miR-466i-3p
- mmu-miR-344e-3p
- mmu-miR-541-5p
- mmu-miR-199a-5p
- mmu-miR-3104-3p
- mmu-let-7b-5p
- mmu-miR-329-3p
- mmu-miR-325-3p
- mmu-miR-495-3p
- mmu-miR-26a-5p
- mmu-miR-466l-5p
- mmu-miR-149-5p
- mmu-miR-466i-5p
- mmu-miR-362-5p
- mmu-miR-155-5p
- mmu-miR-24-3p
- mmu-miR-1941-5p
- mmu-miR-200a-3p
- mmu-miR-210-5p
- mmu-miR-3089-5p
- mmu-miR-466k
- mmu-miR-410-3p
- mmu-miR-223-3p
- mmu-miR-494-3p
- mmu-miR-221-3p
- mmu-miR-335-3p
- mmu-miR-129-1-3p
- mmu-miR-362-3p
- mmu-miR-146b-5p
- mmu-miR-450b-3p
- mmu-miR-344d-3p
- mmu-miR-23b-3p
- mmu-miR-340-5p
- mmu-miR-145a-5p
- mmu-miR-34b-5p
- mmu-miR-511-3p
- mmu-miR-2136
- mmu-miR-129-5p
- mmu-miR-3112-5p
